midbrain-hindbrain boundary initiation
Danio rerio, Gene Ontology annotations

The regionalization process that gives rise to the midbrain-hindbrain boundary. The midbrain-hindbrain domain of the embryonic brain is comprised of the mesencephalic vesicle and the first rhombencephalic vesicle at early somitogenesis stages. An organizing center at the boundary patterns the midbrain and hindbrain primordia of the neural plate.

Identifier: GO:0021547
Synonyms: MHB biosynthesis; MHB formation; midbrain-hindbrain boundary biosynthesis; midbrain-hindbrain boundary formation
Parent terms: is a regionalization; is a formation of anatomical boundary; part of neural plate anterior/posterior regionalization; part of midbrain-hindbrain boundary development
Aspect: biological process
Evidence codes: IMP mutant phenotype

Genes annotated directly (1):
- sfpq (splicing factor proline/glutamine-rich): acts upstream of or within, IMP PMID:28392072
